Compound: MK-2206
Species: Homo sapiens
Database: Probes & Drugs

Targets (5):
- AKT1 (AKT serine/threonine kinase 1): inhibitor; drug target
- AKT2 (AKT serine/threonine kinase 2): allosteric modulator; biochemical pActivity 7.92; cellular pActivity 5.51
- AKT3 (AKT serine/threonine kinase 3): allosteric modulator, modulator; biochemical pActivity 7.19; cellular pActivity 5.37
- FECH (ferrochelatase): biochemical pActivity 5.97
- UBE2T (ubiquitin conjugating enzyme E2 T): inhibitor
